# Tagap

Organism: Mus musculus
Source: miEAA, miRTarBase mature

microRNAs (11):
- mmu-miR-466q
- mmu-miR-367-3p
- mmu-miR-363-3p
- mmu-miR-92b-3p
- mmu-miR-25-3p
- mmu-miR-1970
- mmu-miR-362-3p
- mmu-miR-92a-3p
- mmu-miR-329-3p
- mmu-miR-466i-3p
- mmu-miR-32-5p
